Organism: Caenorhabditis elegans
Source: Alliance of Genome Resources disease annotations
Evidence codes: IEA electronic annotation

Associated genes (9):
- F59F5.3 (Protein kinase domain-containing protein): implicated via orthology, IEA based on Csf1r (Rno)
- jun-1 (BZIP domain-containing protein;Transcription factor jun-1): marker via orthology, IEA based on Jund (Rno)
- K03B8.6 (uncharacterized protein): marker via orthology, IEA based on Mmp9 (Rno)
- let-363 (Target of rapamycin homolog): implicated via orthology, IEA based on Mtor (Rno)
- magi-1 (Guanylate kinase;Membrane-associated guanylate kinase, WW and PDZ domain-containing protein 2;PDZ domain-containing protein): marker via orthology, IEA based on Magi2 (Rno)
- zmp-2 (Matrix metalloproteinase-B): marker via orthology, IEA based on Mmp9 (Rno)
- zmp-3 (Matrix metalloproteinase-C): marker via orthology, IEA based on Mmp9 (Rno)
- zmp-5 (Peptidase metallopeptidase domain-containing protein): implicated via orthology, IEA based on Mmp12 (Rno) | marker via orthology, IEA based on Mmp12 (Rno), Mmp3 (Rno)
- zmp-6 (Peptidase metallopeptidase domain-containing protein): marker via orthology, IEA based on Mmp12 (Rno), Mmp3 (Rno) | implicated via orthology, IEA based on Mmp12 (Rno)

Disease: crescentic glomerulonephritis
A syndrome of the kidney that is characterized by a rapid loss of renal function involving severe injury to the kidneys' glomeruli, with many of the glomeruli containing characteristic glomerular crescents (crescent-shaped scars).
Identifier: DOID:13139
Synonyms: RPGN
Parent terms: is a acute proliferative glomerulonephritis; is a syndrome; is a rapidly progressive glomerulonephritis
